Organism: Homo sapiens
Source: Enrichr library Rummagene signatures
Set type: gene sets mined from supplementary tables of open-access papers
Resource: https://rummagene.com/

Labelled down (10):
ANKH, ARHGAP28, CD59, ELOC, HMGB3, RRP15, SMAD2, TMEM170B, TYRP1, WDR35

Set: PMC8321898-41388 2021 1900 MOESM5 ESM.xlsx-Sheet1-Supplementary Table S4 Details Of Pairing Between SPRY4-IT1 And Top 10 Down Regulated mRNA
Study: PMC8321898
